Organism: Homo sapiens
Source: Harmonizome dataset HMDB Metabolites of Enzymes
Set type: metabolite
Association: protein-metabolite associations by manual literature curation
Measurement: association by literature curation

Genes (34):
APOA1, APOA4, APOA5, APOB, APOC3, APOE, CD36, CEL, CES1, CETP, CPT1A, CPT1B, CPT2, DGAT1, DGAT2, LIPA, LIPC, LIPE, LIPF, LIPG, LPL, MGLL, MOGAT1, MOGAT2, MOGAT3,
MTTP, P4HB, PLB1, PNLIP, PNLIPRP1, PNLIPRP2, PNPLA3, PNPLA4, SLC27A1

Set: TG(22:1(13Z)/22:4(7Z,10Z,13Z,16Z)/22:1(13Z))
Link: http://www.hmdb.ca/metabolites/HMDB51765
